MP_ABNORMAL_CRANIAL_BLOOD_VASCULATURE_MORPHOLOGY
Mus musculus, MSigDB 2026.2.Mm, Mammalian Phenotype Ontology

any structural anomaly of blood vasculature that is part of a head

Exact source: MP:0014012

Members (95):
Atg16l1, Adcy9, B9d2, Rala, Pdzk1, 1700067K01Rik, Adam17, Mmp25, Cmip, Prmt7, Chst11, Cc2d1a, Tulp4, Auts2, Slc25a20, Fzd4, Gm5544, En1, Smg9, Sufu, Polb, Adgra2, Pierce1, Adamts3, Pth1r,
Zeb1, Prelp, Pax8, Six1, Cyp11a1, Trappc9, Otulin, Ndp, 4933434E20Rik, Dlx2, Flvcr2, Pkd1, Unk, Kidins220, Clec1b, Setd5, Wnk1, Ndufs4, Commd9, Brd2, Pthlh, Syk, Dhx35, Actn4, Kifbp,
Traf6, Tnfrsf21, Nrp1, Arap3, Itgb8, Tcf7l2, Prrc2b, Amot, Fbxw7, Cav1, Nxn, Nsun2, Dlx5, Rapgef1, Dlx1, Lif, Myh9, Psen1, Pten, Aggf1, H13, Mrtfb, Celf4, Pik3ca, Ccm2,
Mapk14, Rpgrip1l, Sh3pxd2a, Psph, Gas2l2, Trim45, Arid1b, Rsph9, Ccdc134, Mybphl, Morc2a, Crim1, Hacd2, Enpp1, Col4a2, Flnb, Vegfa, Llgl1, Pros1, Hoxa2
